PMC3573729-nl3042917 Si 005.xlsx-OWY Overlap With ANOVA-YOUNG NANOG NANOG
Homo sapiens, Enrichr library Rummagene transcription factors

Study: PMC3573729
Set type: gene sets mined from supplementary tables of open-access papers
Resource: https://rummagene.com/

Genes (101):
- ACVR1B (activin A receptor type 1B)
- ADAMTSL4 (ADAMTS like 4)
- ADPGK (ADP dependent glucokinase)
- ALDH2 (aldehyde dehydrogenase 2 family member)
- AMPD2 (adenosine monophosphate deaminase 2)
- AMT (aminomethyltransferase)
- ANKRD17 (ankyrin repeat domain 17)
- ARHGAP10 (Rho GTPase activating protein 10)
- ATP1A1 (ATPase Na+/K+ transporting subunit alpha 1)
- ATP2B2 (ATPase plasma membrane Ca2+ transporting 2)
- ATXN7L1 (ataxin 7 like 1)
- BAZ2A (bromodomain adjacent to zinc finger domain 2A)
- BCAT2 (branched chain amino acid transaminase 2)
- BUB1 (BUB1 mitotic checkpoint serine/threonine kinase)
- CALR3 (calreticulin 3)
- CCL25 (C-C motif chemokine ligand 25)
- CD2 (CD2 molecule)
- CD4 (CD4 molecule)
- CDC42EP3 (CDC42 effector protein 3)
- CDIN1 (CDAN1 interacting nuclease 1)
- CPNE2 (copine 2)
- CRTAP (cartilage associated protein)
- CST3 (cystatin C)
- CTBP2 (C-terminal binding protein 2)
- CYP51A1 (cytochrome P450 family 51 subfamily A member 1)
- DAPK1 (death associated protein kinase 1)
- DCLRE1A (DNA cross-link repair 1A)
- DNASE1 (deoxyribonuclease 1)
- DTWD2 (DTW motif tRNA-uridine aminocarboxypropyltransferase 2)
- DUSP6 (dual specificity phosphatase 6)
- FBXL5 (F-box and leucine rich repeat protein 5)
- FNDC3B (fibronectin type III domain containing 3B)
- GPC4 (glypican 4)
- GRSF1 (G-rich RNA sequence binding factor 1)
- GSN (gelsolin)
- HK1 (hexokinase 1)
- HK3 (hexokinase 3)
- HNRNPDL (heterogeneous nuclear ribonucleoprotein D like)
- HSPA2 (heat shock protein family A (Hsp70) member 2)
- HYAL2 (hyaluronidase 2)
- IL20RA (interleukin 20 receptor subunit alpha)
- INPPL1 (inositol polyphosphate phosphatase like 1)
- KCNA2 (potassium voltage-gated channel subfamily A member 2)
- KCNRG (potassium channel regulator)
- KDM8 (lysine demethylase 8 (putative))
- KHDRBS3 (KH RNA binding domain containing, signal transduction associated 3)
- KSR1 (kinase suppressor of ras 1)
- L3HYPDH (trans-L-3-hydroxyproline dehydratase)
- LETMD1 (LETM1 domain containing 1)
- MACROH2A1 (macroH2A.1 histone)
- MAP3K3 (mitogen-activated protein kinase kinase kinase 3)
- MAP4K3 (mitogen-activated protein kinase kinase kinase kinase 3)
- MEIS1 (Meis homeobox 1)
- MICAL1 (microtubule associated monooxygenase, calponin and LIM domain containing 1)
- MLLT6 (MLLT6, PHD finger containing)
- MTHFD1 (methylenetetrahydrofolate dehydrogenase, cyclohydrolase and formyltetrahydrofolate synthetase 1)
- MYH9 (myosin heavy chain 9)
- NANP (N-acetylneuraminic acid phosphatase)
- NDE1 (nudE neurodevelopment protein 1)
- NIP7 (nucleolar pre-rRNA processing protein NIP7)
- PHACTR1 (phosphatase and actin regulator 1)
- PIK3R5 (phosphoinositide-3-kinase regulatory subunit 5)
- PIM2 (Pim-2 proto-oncogene, serine/threonine kinase)
- PLOD1 (procollagen-lysine,2-oxoglutarate 5-dioxygenase 1)
- POMGNT2 (protein O-linked mannose N-acetylglucosaminyltransferase 2 (beta 1,4-))
- PRMT3 (protein arginine methyltransferase 3)
- PTGS1 (prostaglandin-endoperoxide synthase 1)
- RAB24 (RAB24, member RAS oncogene family)
- RASGRP1 (RAS guanyl releasing protein 1)
- RECQL5 (RecQ like helicase 5)
- RNASE11 (ribonuclease A family member 11 (inactive))
- RXRA (retinoid X receptor alpha)
- RXRG (retinoid X receptor gamma)
- SASH1 (SAM and SH3 domain containing 1)
- SATB1 (SATB homeobox 1)
- SF3B1 (splicing factor 3b subunit 1)
- SKIL (SKI like proto-oncogene)
- SLC2A1 (solute carrier family 2 member 1)
- SLC44A3 (solute carrier family 44 member 3)
- SLC6A6 (solute carrier family 6 member 6)
- SLCO4C1 (solute carrier organic anion transporter family member 4C1)
- SMAD7 (SMAD family member 7)
- SMPD1 (sphingomyelin phosphodiesterase 1)
- SORBS1 (sorbin and SH3 domain containing 1)
- SPRED2 (sprouty related EVH1 domain containing 2)
- SS18 (SS18 subunit of BAF chromatin remodeling complex)
- SUGT1 (SGT1 assembly cochaperone of MIS12 kinetochore complex)
- TAAR2 (trace amine associated receptor 2)
- TNK2 (tyrosine kinase non receptor 2)
- TRERF1 (transcriptional regulating factor 1)
- TTLL3 (tubulin tyrosine ligase like 3)
- UHRF1 (ubiquitin like with PHD and ring finger domains 1)
- USP49 (ubiquitin specific peptidase 49)
- VAV3 (vav guanine nucleotide exchange factor 3)
- VCPIP1 (valosin containing protein interacting protein 1)
- WNT8A (Wnt family member 8A)
- WWP1 (WW domain containing E3 ubiquitin protein ligase 1)
- YPEL5 (yippee like 5)
- ZC3HAV1 (zinc finger CCCH-type containing, antiviral 1)
- ZDHHC17 (zDHHC palmitoyltransferase 17)
- ZKSCAN1 (zinc finger with KRAB and SCAN domains 1)
